Organism: Mus musculus
Source: TransmiR v3, ChIP-seq

Level 1: binding at a predicted promoter (114):
mmu-let-7a-2 mmu-mir-100 mmu-mir-101c mmu-mir-1191b mmu-mir-12180 mmu-mir-12185 mmu-mir-12186 mmu-mir-12187 mmu-mir-12188 mmu-mir-12189 mmu-mir-12191 mmu-mir-12192 mmu-mir-12193 mmu-mir-12194 mmu-mir-12195 mmu-mir-12196 mmu-mir-12197 mmu-mir-12202 mmu-mir-12203 mmu-mir-12205 mmu-mir-12206 mmu-mir-1231 mmu-mir-125b-1 mmu-mir-125b-2 mmu-mir-1271
mmu-mir-138-2 mmu-mir-15a mmu-mir-16-1 mmu-mir-17 mmu-mir-18a mmu-mir-1901 mmu-mir-1905 mmu-mir-1932 mmu-mir-1941 mmu-mir-1942 mmu-mir-1945 mmu-mir-1946b mmu-mir-1970b mmu-mir-1970c mmu-mir-19a mmu-mir-19b-1 mmu-mir-203b mmu-mir-204 mmu-mir-20a mmu-mir-219a-1 mmu-mir-23b mmu-mir-24-1 mmu-mir-27b mmu-mir-29a mmu-mir-29b-1
mmu-mir-3057 mmu-mir-3074-1 mmu-mir-3081 mmu-mir-3083b mmu-mir-3086 mmu-mir-3093 mmu-mir-3109 mmu-mir-342 mmu-mir-3473c mmu-mir-3966 mmu-mir-484 mmu-mir-486a mmu-mir-489 mmu-mir-497b mmu-mir-5100 mmu-mir-5104b mmu-mir-5119 mmu-mir-5124a mmu-mir-5135 mmu-mir-5136 mmu-mir-5615-1 mmu-mir-5620 mmu-mir-5627 mmu-mir-6236 mmu-mir-6349
mmu-mir-6369 mmu-mir-6376 mmu-mir-6416 mmu-mir-6420 mmu-mir-653 mmu-mir-6546 mmu-mir-6769b mmu-mir-688 mmu-mir-6927 mmu-mir-6939 mmu-mir-695 mmu-mir-6969 mmu-mir-6977 mmu-mir-6995 mmu-mir-701 mmu-mir-7012 mmu-mir-7023 mmu-mir-7048 mmu-mir-7085 mmu-mir-711 mmu-mir-713 mmu-mir-718 mmu-mir-7240 mmu-mir-760 mmu-mir-762
mmu-mir-7658 mmu-mir-7671 mmu-mir-7685 mmu-mir-7688 mmu-mir-7b mmu-mir-8091 mmu-mir-8105 mmu-mir-8109 mmu-mir-8111 mmu-mir-8120 mmu-mir-9-1 mmu-mir-92a-1 mmu-mir-9718 mmu-mir-9768

Level 2: binding at a promoter supported by high-throughput data (426):
mmu-let-7a-1 mmu-let-7d mmu-let-7e mmu-let-7f-1 mmu-let-7f-2 mmu-let-7g mmu-let-7i mmu-mir-101a mmu-mir-101b mmu-mir-103-1 mmu-mir-103-2 mmu-mir-106b mmu-mir-107 mmu-mir-1190 mmu-mir-1191a mmu-mir-1192 mmu-mir-1198 mmu-mir-1249 mmu-mir-125a mmu-mir-128-1 mmu-mir-1291 mmu-mir-1306 mmu-mir-130a mmu-mir-139 mmu-mir-140
mmu-mir-146a mmu-mir-148a mmu-mir-148b mmu-mir-149 mmu-mir-151 mmu-mir-15b mmu-mir-16-2 mmu-mir-181a-1 mmu-mir-181b-1 mmu-mir-1839 mmu-mir-1843a mmu-mir-1843b mmu-mir-185 mmu-mir-186 mmu-mir-188 mmu-mir-1892 mmu-mir-1893 mmu-mir-1894 mmu-mir-1898 mmu-mir-1902 mmu-mir-190a mmu-mir-191 mmu-mir-1927 mmu-mir-1929 mmu-mir-1930
mmu-mir-1931 mmu-mir-1933 mmu-mir-1934 mmu-mir-1936 mmu-mir-1938 mmu-mir-193a mmu-mir-1943 mmu-mir-1947 mmu-mir-1948 mmu-mir-1949 mmu-mir-1950 mmu-mir-1951 mmu-mir-1955 mmu-mir-1956 mmu-mir-1957a mmu-mir-1958 mmu-mir-1960 mmu-mir-1962 mmu-mir-1964 mmu-mir-1966 mmu-mir-1967 mmu-mir-1981 mmu-mir-1982 mmu-mir-199a-1 mmu-mir-199a-2
mmu-mir-1b mmu-mir-203 mmu-mir-207 mmu-mir-210 mmu-mir-2137 mmu-mir-2139 mmu-mir-214 mmu-mir-218-2 mmu-mir-219b mmu-mir-219c mmu-mir-21a mmu-mir-22 mmu-mir-25 mmu-mir-26a-2 mmu-mir-26b mmu-mir-2861 mmu-mir-28a mmu-mir-29b-2 mmu-mir-29c mmu-mir-301a mmu-mir-3058 mmu-mir-3060 mmu-mir-3061 mmu-mir-3064 mmu-mir-3066
mmu-mir-3068 mmu-mir-3069 mmu-mir-3076 mmu-mir-3077 mmu-mir-3082 mmu-mir-3084-1 mmu-mir-3084-2 mmu-mir-3087 mmu-mir-3091 mmu-mir-3092 mmu-mir-3094 mmu-mir-3095 mmu-mir-3097 mmu-mir-3098 mmu-mir-30a mmu-mir-30c-1 mmu-mir-30c-2 mmu-mir-30d mmu-mir-30e mmu-mir-31 mmu-mir-3101 mmu-mir-3102 mmu-mir-3104 mmu-mir-3108 mmu-mir-3112
mmu-mir-3113 mmu-mir-32 mmu-mir-320 mmu-mir-326 mmu-mir-33 mmu-mir-331 mmu-mir-339 mmu-mir-340 mmu-mir-343 mmu-mir-345 mmu-mir-3473a mmu-mir-3473d mmu-mir-3473e mmu-mir-3473f mmu-mir-3473g mmu-mir-3474 mmu-mir-350 mmu-mir-3535 mmu-mir-3569 mmu-mir-3572 mmu-mir-361 mmu-mir-3618 mmu-mir-362 mmu-mir-3620 mmu-mir-375
mmu-mir-3960 mmu-mir-3971 mmu-mir-423 mmu-mir-425 mmu-mir-491 mmu-mir-500 mmu-mir-501 mmu-mir-5046 mmu-mir-505 mmu-mir-5098 mmu-mir-5101 mmu-mir-5106 mmu-mir-5113 mmu-mir-5114 mmu-mir-5116 mmu-mir-5121 mmu-mir-5122 mmu-mir-5123 mmu-mir-5125 mmu-mir-5128 mmu-mir-5130 mmu-mir-5131 mmu-mir-5132 mmu-mir-5133 mmu-mir-5134
mmu-mir-532 mmu-mir-546 mmu-mir-5616 mmu-mir-5618 mmu-mir-5619 mmu-mir-5621 mmu-mir-5622 mmu-mir-5623 mmu-mir-5624 mmu-mir-5625 mmu-mir-5709 mmu-mir-5710 mmu-mir-574 mmu-mir-6241 mmu-mir-6335 mmu-mir-6345 mmu-mir-6353 mmu-mir-6359 mmu-mir-6371 mmu-mir-6374 mmu-mir-6387 mmu-mir-6391 mmu-mir-6392 mmu-mir-6399 mmu-mir-6400
mmu-mir-6403 mmu-mir-6407 mmu-mir-6418 mmu-mir-652 mmu-mir-6538 mmu-mir-6539 mmu-mir-6541 mmu-mir-664 mmu-mir-671 mmu-mir-676 mmu-mir-677 mmu-mir-678 mmu-mir-686 mmu-mir-687 mmu-mir-6896 mmu-mir-6897 mmu-mir-6898 mmu-mir-6899 mmu-mir-6900 mmu-mir-6901 mmu-mir-6902 mmu-mir-6904 mmu-mir-6905 mmu-mir-6907 mmu-mir-6908
mmu-mir-6909 mmu-mir-6910 mmu-mir-6911 mmu-mir-6912 mmu-mir-6913 mmu-mir-6914 mmu-mir-6915 mmu-mir-6916 mmu-mir-6917 mmu-mir-6919 mmu-mir-692-1 mmu-mir-6920 mmu-mir-6921 mmu-mir-6922 mmu-mir-6925 mmu-mir-6928 mmu-mir-6929 mmu-mir-693 mmu-mir-6930 mmu-mir-6931 mmu-mir-6933 mmu-mir-6937 mmu-mir-6940 mmu-mir-6942 mmu-mir-6943
mmu-mir-6946 mmu-mir-6947 mmu-mir-6948 mmu-mir-6951 mmu-mir-6952 mmu-mir-6954 mmu-mir-6955 mmu-mir-6956 mmu-mir-6958 mmu-mir-6959 mmu-mir-6960 mmu-mir-6962 mmu-mir-6963 mmu-mir-6964 mmu-mir-6965 mmu-mir-6966 mmu-mir-6967-1 mmu-mir-6967-2 mmu-mir-6968 mmu-mir-697 mmu-mir-6970 mmu-mir-6971 mmu-mir-6972 mmu-mir-6975 mmu-mir-6976
mmu-mir-6979 mmu-mir-698 mmu-mir-6984 mmu-mir-6986 mmu-mir-6987 mmu-mir-6988 mmu-mir-6989 mmu-mir-6990 mmu-mir-6991 mmu-mir-6992 mmu-mir-6993 mmu-mir-6994 mmu-mir-6997 mmu-mir-6998 mmu-mir-6999 mmu-mir-700 mmu-mir-7000 mmu-mir-7002 mmu-mir-7003 mmu-mir-7006 mmu-mir-7008 mmu-mir-7009 mmu-mir-7013 mmu-mir-7015 mmu-mir-7016
mmu-mir-7017 mmu-mir-7019 mmu-mir-702 mmu-mir-7020 mmu-mir-7021 mmu-mir-7022 mmu-mir-7024 mmu-mir-7026 mmu-mir-7027 mmu-mir-7030 mmu-mir-7031 mmu-mir-7032 mmu-mir-7033 mmu-mir-7034 mmu-mir-7035 mmu-mir-7036a mmu-mir-7036b mmu-mir-7037 mmu-mir-7038 mmu-mir-7039 mmu-mir-704 mmu-mir-7040 mmu-mir-7041 mmu-mir-7042 mmu-mir-7046
mmu-mir-7049 mmu-mir-705 mmu-mir-7050 mmu-mir-7051 mmu-mir-7052 mmu-mir-7053 mmu-mir-7054 mmu-mir-706 mmu-mir-7060 mmu-mir-7061 mmu-mir-7063 mmu-mir-7064 mmu-mir-7065 mmu-mir-7067 mmu-mir-7068 mmu-mir-7069 mmu-mir-707 mmu-mir-7070 mmu-mir-7071 mmu-mir-7073 mmu-mir-7074 mmu-mir-7075 mmu-mir-7077 mmu-mir-7078 mmu-mir-7079
mmu-mir-7081 mmu-mir-7082 mmu-mir-7083 mmu-mir-7084 mmu-mir-7087 mmu-mir-7089 mmu-mir-709 mmu-mir-7090 mmu-mir-7092 mmu-mir-7115 mmu-mir-7116 mmu-mir-7117 mmu-mir-7118 mmu-mir-7119 mmu-mir-719 mmu-mir-721 mmu-mir-7212 mmu-mir-7219 mmu-mir-7224 mmu-mir-7225 mmu-mir-7227 mmu-mir-7231 mmu-mir-7236 mmu-mir-7237 mmu-mir-7238
mmu-mir-744 mmu-mir-7578 mmu-mir-761 mmu-mir-7646 mmu-mir-7647 mmu-mir-7648 mmu-mir-7650 mmu-mir-7651 mmu-mir-7652 mmu-mir-7653 mmu-mir-7654 mmu-mir-7655 mmu-mir-7657 mmu-mir-7659 mmu-mir-7661 mmu-mir-7662 mmu-mir-7663 mmu-mir-7664 mmu-mir-7665 mmu-mir-7666 mmu-mir-7667 mmu-mir-7669 mmu-mir-7670 mmu-mir-7672 mmu-mir-7673
mmu-mir-7674 mmu-mir-7675 mmu-mir-7678 mmu-mir-7682 mmu-mir-7a-1 mmu-mir-8092 mmu-mir-8093 mmu-mir-8094 mmu-mir-8097 mmu-mir-8098 mmu-mir-8100 mmu-mir-8101 mmu-mir-8102 mmu-mir-8104 mmu-mir-8106 mmu-mir-8107 mmu-mir-8108 mmu-mir-8112 mmu-mir-8114 mmu-mir-8118 mmu-mir-872 mmu-mir-877 mmu-mir-93 mmu-mir-9769 mmu-mir-98
mmu-mir-99b

Transcription factor: Yap1 (yes-associated protein 1)
